# NAD+-protein-arginine ADP-ribosyltransferase activity

Organism: Mus musculus
Source: Gene Ontology annotations
Aspect: molecular function
Evidence codes: EXP inferred from experiment; IDA direct assay; IEA electronic annotation; ISO sequence orthology

Catalysis of the reaction: L-arginyl-[protein] + NAD+ = H+ + (ADP-D-ribosyl)-L-arginyl-[protein] + nicotinamide.

Genes annotated directly (7):
- Arf4 (ARF GTPase 4): enables, IEA; ISO
- Art1 (ADP-ribosyltransferase 1): enables, IEA
- Art2b (ADP-ribosyltransferase 2b): enables, IDA PMID:8631807; IDA PMID:9300695; IDA PMID:9841866; IDA PMID:9914505; 1 more
- Art3 (ADP-ribosyltransferase 3): enables, IEA
- Art4 (ADP-ribosyltransferase 4): enables, IEA
- Art5 (ADP-ribosyltransferase 5): enables, EXP PMID:11587854; IDA PMID:8703012; IEA
- Sirt6 (sirtuin 6): enables, IDA PMID:15795229; IDA (has input Kdm2a) PMID:32584788; IEA

Identifier: GO:0106274
Synonyms: NAD(+):L-arginine ADP-D-ribosyltransferase activity; NAD(P)(+)--arginine ADP-ribosyltransferase activity; NAD(P)+:L-arginine ADP-D-ribosyltransferase activity; peptidyl-arginine ADP-ribosylation activity; protein-arginine ADP-ribosyltransferase activity
Parent terms: is a NAD+-protein mono-ADP-ribosyltransferase activity
